Organism: Homo sapiens
Source: ChEA3 tissue library, colon
Content: genes co-expressed with the factor in samples of this tissue

Co-expressed genes (300):
TPM3, ANXA4, RPS26, SFT2D1, GTPBP8, VPS29, HTATIP2, TXN, RAB7A, SCEL, CTTN, C11orf98, TMBIM1, CHCHD3, JSRP1, ACTN4, RAD51B, DYNLRB1, TTC17, TATDN1, CALML4, C19orf33, PDCD10, P2RY2, ERLN,
TSG101, SRP14, RP11-475E11.9, RIT1, DMAC1, SAMD12, MRPL36, MIX23, CEBPG, OTUB1, ATP5IF1, PBDC1, ATP5PF, RP11-474G23.1, POLR2K, POMP, PPP1R7, TMEM187, CDK8, MRFAP1L1, MPV17, CAMTA1, ABHD13, ZNG1F, PDCL3,
HIKESHI, RP11-1134I14.2, SEC61G, CTC-487M23.8, ATP6AP1, OSBPL2, AKAP7, EXOSC3, SSH3, COX6C, BFAR, ATP6V1E1, PEX14, CD63, ACOT8, CCNT2, AIFM2, IQSEC2, DNAJC19, AL358852.1, GTF2E1, TSLIG1, TMEM258, ANAPC10, MFSD8,
LCN2, SARNP, TRIP4, ADGRF3, MICOS10, GJB7, C1D, SIRT7, TMLHE, DTNBP1, PSMD10, UBALD1, ADRM1, RP11-196G11.1, MANSC1, OGDH, SDHAF4, RP11-446E24.4, DNAJB9, SDAD1, LACTB, FPGT, UFM1, PIBF1, C10orf95,
WASH3P, STX18, GCNT3, FXYD5, MAT2B, BTD, EMC4, GARIN5A, PRSS3, GNG12, SNX8, H4C5, RP11-315D16.2, ENY2, OSGEPL1, FNDC3B, RSPH1, COX20, TMBIM4, LONRF3, PFDN4, HMGN2P4, CTD-2583A14.10, FAM162A, COXFA4L2,
SLC29A3, SYNGR4, NMUR2, CCDC159, UBE2L3, RP1-34B20.21, LMO4, DRAM2, CDC26, STAM2, GSS, MMEL1, RETREG3, TTC33, KRT8, C8orf44-SGK3, RP11-561C5.4, TIMM8A, CDADC1, COA4, NUP62CL, NDUFC2-KCTD14, PMF1-BGLAP, LSM6, ABCC11,
PRXL2B, PIGF, SH3BGRL3, TENT2, CAAP1, CWC22, ZNF607, MRPL46, DERL2, ZFAND6, PIP4K2C, SAMD10, CDKN2A, OSGIN1, ZNF226, MCTS1, CHMP4A, POLR2I, METTL15, GAR1, C1orf74, MORN2, MED7, AK8, INTS4,
TMEM230, NELFCD, RBIS, PTRH2, DNAJC12, DNAJC17, KDELR1, ORC3, LLPH, ARLN, PIN1, CENPS-CORT, TBC1D31, KCTD14, MARCHF3, CCL15-CCL14, HNRNPA1P55, SRPRB, RP11-216L13.17, PCTP, RASA4DP, PEX16, CKS1B, CHCHD7, HAUS7,
CARS1, SOX30, RP11-977G19.10, RAB2A, CISD1, STX5, MCEE, LIN7C, TMEM69, NMI, FSAF1, FKBP2, POU2AF3, ATF1, NDUFS5, RP4-613B23.5, TMEM143, DENND2D, ETFRF1, C1orf210, STX8, GDF9, YIPF5, ETFB, CALB2,
SFXN5, LYPLA2, BLOC1S4, COMMD6, PMS2P1, ZNF687, LAMTOR3, RAB4B-EGLN2, COMMD7, NDUFV2, RP11-77K12.1, HNRNPA3P3, NOP10, NSDHL, ZNF706, EIF2B1, CHMP5, COX6B1, GLRX2, ZNRD2, METAP1, NSRP1, PSMD4, PSORS1C1, DCUN1D1,
MGST1, MRPL13, MRPL40, TCHP, DPY19L2P3, RP11-371E8.4, GRHL2, IFT74, GPR35, AC006486.9, SMIM15, RPH3AL, C2orf76, SMDT1, MTIF3, SPA17, S100A11, TMED5, GPR152, CCDC33, TTLL4, SLC45A3, ZNF232, DNAJC24, MTG1,
EMC2, COA5, IRS4, SVIP, UBL4A, NOL11, LIME1, MAGOH, STK16, ARL6IP6, RBX1, UQCC5, BLZF1, OGFOD1, RPS27L, ELOC, LIPT1, SLC35E2A, IFIH1, HDAC2, ECD, ZFP64, CAPG, AKT1S1, HNRNPA1P21

Transcription factor: BHLHE41 (basic helix-loop-helix family member e41)
